Organism: Mus musculus
Source: Enrichr library TargetScan microRNA 2017
Set type: predicted targets of a microRNA
Resource: http://www.targetscan.org/

Genes (1664):
2900026A02Rik, 6430548M08Rik, Aak1, Aass, Abca5, Abcb10, Abcd2, Abce1, Abhd13, Abhd3, Ablim3, Acap2, Acbd4, Acbd5, Ccr9, Ackr4, Acot13, Actbl2, Acvr1, Acvr1c, Adam17, Adam19, Adam23, Adamts15, Adamts18,
Adamts2, Adarb1, Adarb2, Adcy1, Adcy3, Adcy7, Adgra1, Adnp2, Aff2, Agbl1, Agfg1, Agfg2, Agmo, Agps, Agtr2, Ahnak2, Ahr, Ajap1, Ak3, Akap13, Akap7, Akirin1, AKR1C3, Aktip, Aldh1b1,
Alg10, Alg13, Alg6, Alg9, Amer2, Ammecr1, Amot, Amotl2, Angel2, Angpt2, Angptl1, Ank2, Ankrd12, Ankrd17, Ankrd28, Anks4b, Ano4, Aox1, Ap1s2, Ap3m1, Ap4e1, Aqp4, Arcn1, Arfgef1, Arhgap31,
Arhgap32, Arhgap40, Arhgef10, Arhgef12, Arhgef33, Arhgef6, Arid1a, Arid1b, Arid5b, Arih2, ARL17A, Arl6ip1, Armc8, Arpc2, Arpp19, Arrdc2, Arrdc3, Arrdc4, Arsi, Asap1, Asb1, Asb15, Asb4, Asf1a, Ash1l,
Bnc1, Asph, Aspn, Asxl1, Atf7, Atg12, Atosa, Atp2b2, Atp5f1c, Atp5f1d, Atp6v0a2, Atp6v1c1, Atp8a1, Atp8a2, Atp8b1, Atxn1, Avpr1a, Azin1, B3galnt2, B3gat1, B4galt6, Bach1, Bach2, Bag5, Bank1,
Baz1a, Bcas1, Bcl10, Bcl11b, Bcl2, Bcl2l11, Bclaf1, Bclaf3, Bcorl1, Bdnf, Bend2, Bend4, BEST4, Bicral, Bloc1s2, Bloc1s5, Bltp3a, Blzf1, Bmp8b, Bmpr1b, Bmpr2, Bnip2, Bod1, Bpnt2, Brcc3,
Brd3, Brip1, Btaf1, Btbd1, Btbd10, Btbd3, Btbd7, Btf3l4, Btla, C10ORF76, C11ORF80, C11ORF87, C11ORF95, C14ORF28, C16ORF52, C16ORF54, C16ORF82, C17ORF58, C18ORF54, C18ORF63, C1ORF116, C1ORF21, C1ORF53, C2ORF69, C2ORF73,
C5ORF15, C5ORF47, C5ORF63, C7, C8ORF4, C8ORF59, C9, C9ORF47, C9ORF64, C9ORF66, Ca2, Caap1, Cab39, Cacna1e, Cadm2, Cadm3, Calcrl, Calm1, Calm2, Calml4, Caln1, Camk2d, Camk2n1, Camkk1, Camkk2,
Caml, Camsap2, Camta1, Cap2, Capn8, Casd1, Cask, Casp2, Cav2, Cbfa2t2, Cbfa2t3, Cbl, CBWD3, CBWD5, CBWD6, Cbx5, Cc2d1b, CCDC140, Ccdc152, Ccdc191, Ccdc25, Ccdc68, Ccdc71l, Ccdc85a, Ccdc88a,
Ccer1, Ccna1, Ccng2, Ccnyl1, Ccr2, Ccr7, Ccser1, Ccser2, Ccz1, CCZ1B, Cd200, Cd2ap, Cd2bp2, Cd34, Cd59a, Cd80, Cd84, Cd96, Cdc14a, Cdc42bpa, Cdc50b, Cdh6, Cdk13, Cdk6, Cdo1,
Cdrt4, Celf1, Celf5, Cenpe, Cenpn, Cep120, Cep44, Cep68, Cep97, Cerk, CES3, Cfap263, Cfap97, Cftr, Cggbp1, Ch25h, Chchd3, Chic1, Chka, Chl1, Chml, Chordc1, Chst15, Chst9, Cilk1,
Cimap3, Ckap2, Clcn6, Cldn12, Cldn7, Clec12b, Clec2l, Clic5, Clint1, CLLU1, CLLU1OS, Clmn, Cln6, Clspn, Cltc, Clvs1, Cngb3, Cnksr3, Cnot6, Cnr1, Cntd1, Cntn2, Cntnap2, Cntnap3, CNTNAP3B,
Col10a1, Col19a1, Col4a5, Colgalt2, Colq, Cops8, Copz1, Coq2, Cox20, Cox7b, Cpeb1, Cplx2, Cpne2, Cpne8, Cpped1, Cpsf2, Crebrf, Crebzf, Crem, Crisp2, Crispld2, Csgalnact1, Csnk1g3, Csrnp2, Cstf2t,
CT62, Ctcf, Ctdspl2, Ctnnd1, Ctsz, Ctxn3, Cxcr1, Cyb5d1, Cybrd1, Cyfip2, Cyp20a1, Cysltr2, Cyyr1, D5Ertd579e, D630045J12Rik, Dach1, Dag1, Daw1, DAZ1, DAZ2, DAZ3, DAZ4, Dazl, Dbx2, Dcaf10,
Dcaf12, DCANP1, Dcbld2, Dclk1, Dctn5, Dcun1d2, Dcun1d3, Dcun1d4, Dcun1d5, Dcx, Ddhd1, Ddx19a, Ddx19b, Ddx3x, Ddx3y, Ddx47, Ddx5, Decr1, Dennd3, Dennd5a, Dennd6a, Desi2, Dgke, Dgkq, Dhrs3,
Dhrs7, Dhx15, Dio2, Dis3, Disc1, Dixdc1, Dlat, Dlgap1, Dlgap2, Dmd, Dnai4, Dnajc14, Dnajc24, DNAJC25-GNG10, Dok6, Dok7, Donson, Dpf3, Dph6, Dpp7, Dpyd, Dsc2, Dscc1, Dtna, Dtwd2,
Duox1, Dync1i2, Dync2li1, Dzip1, Echdc1, Eda, Edem3, Eea1, Eef1a1, Efcab3, Efna5, Efr3b, Egfl8, Egln3, Ehd3, Eif4ebp2, Eif4g3, Eif5, Eif5b, Ell3, Elovl2, Elovl7, Emc4, Emcn, Eml1,
Eml4, Eml6, Emsy, En2, Enah, Enam, Endod1, Eng, Enpp5, Entpd7, Epas1, Epb41l4b, Epc2, Epdr1, Epha5, Epha7, Ephb1, Ephx4, Epm2aip1, Epn3, Esrrg, Etf1, Etv1, Etv6, Exd2,
Exoc4, Exoc6, Eya1, Eya4, Fabp7, Fam117a, Fam120a, Fam120c, Fam135b, Fam167a, Fam169a, Fam174a, Fam180a, Fam199x, Fam221b, Fam234b, Fam53c, Fam72a, FAM72B, FAM72D, Fam8a1, Faxc, Fbf1, Fbxl17, Fbxl19,
Fbxl3, Fbxo28, Fbxo41, Fbxo9, Fcgr2b, Fcho2, Fcrl1, Fcrlb, Fdxacb1, Fech, Ferry3, Fgd4, Fgf2, Fgf7, Fgfr3, Fiz1, Fkrp, Fktn, Flrt2, Flrt3, Flvcr1, Flywch1, Fmn1, Fmn2, Fmo1,
Fmo3, Fnip1, Foxi1, Foxj2, Foxk1, FOXL2NB, Foxn1, Foxn2, Foxn3, Foxo1, Fpgt, Fras1, Frem1, Frmd4b, Frmpd4, Fstl5, Fut9, Fxyd4, Fzd3, Gabpb1, Gabra4, Gabrb2, Gabrb3, Gabrg1, Galnt17,
Gan, Gapt, Garin1b, Gatc, Gcdh, Gcg, Gcsam, Get4, Gfi1, Gfpt1, Gfra1, Ggcx, Ggnbp2, Ghr, Ghsr, Gins3, Git2, Gk5, Glb1l2, Gls, Cycs, Gm14569, Gm2a, Gmds, Gmfb,
Gna12, Gna14, Gnb4, Gng10, Gng12, Gnptg, Gpam, Gpc6, Gpd2, Gpkow, Gpr158, Gpr171, Gpr18, Gpr37, Gpr65, Gpr85, Gpx8, Gramd2a, Grhpr, Gria2, Gria3, Grm3, Grpr, Gspt1, Gstt1,
Gucy1b1, Hace1, Hapln3, Havcr2, Hbegf, Hbs1l, Hdac11, Hdac9, Hdx, Heatr5a, Hdc, Helz, Hemk1, Heph, Hif3a, Hipk3, Hmgb1, Hmgn3, Hmgn5, Hnf1a, Hnmt, Hnrnpa0, Hnrnpd, Hnrnpdl, Homez,
Hook3, Hoxa4, Hoxb3, Hpgd, Hs2st1, Hs3st3b1, Hs6st3, Hsbp1, Hspa13, Hspa1l, Hspa2, Hspd1, Htr1f, Hunk, Hvcn1, Hyal3, Hycc2, Hydin, Hyls1, Iapp, Ica1l, Icmt, Icosl, Ids, Ifi44l,
IFNA17, Ifng, Ifrd1, Igbp1, Igf1, Igf2, Igf2bp3, Igfbp5, Ikbip, Il13ra1, Il17ra, Il1rn, IL26, Il2rb, Il6st, Ildr2, Impa1, Impg1, Impg2, Ino80d, Inpp5b, Insr, Ints6, Ipcef1, Ipmk,
Isl1, Itga2, Itga3, Itga4, Itga5, Itgb2, Itgbl1, Itpa, Itpkb, Itpr2, Itprid2, Itpripl2, Ivl, Jam3, Jcad, Jph1, Kank2, Kansl1l, Kbtbd6, Kbtbd8, Kcna6, Kcnab1, Kcng3, Kcnh1, Elk1,
Kcnj13, Kcnk10, Kcnma1, Kcnmb2, Kcnq1, Kcnq3, Kcnq5, Kcnv1, Kctd16, Kctd2, Kdm1a, Kdm5a, KIAA0408, KIAA1147, KIAA1257, KIAA1324, Kif18a, Kif1a, Kif5c, Kl, Klf11, Klf12, Klf3, Klf5, Klf6,
Klf8, Klhdc10, Klhdc7a, Klhl15, Klhl24, Klhl3, Klhl5, Kmt2c, Kmt5a, Kndc1, Kpna4, Kras, Krt25, KRTAP9-2, Lactb2, Lamc2, Lamp2, Lbh, Lbr, Lcmt2, Lcor, Lcorl, Lcp2, Dld, Ldlrad3,
Ldlrad4, Lep, Lgi2, Lgsn, Lhfpl3, Lhx8, Lifr, Limd2, Lin28a, Lin28b, Lin54, Lin7c, Lin9, Lipa, Lipt1, Lman1, Lmbr1, Lmln, Lmntd2, Lmo3, Lmtk3, Lonp2, Loxl4, Lpl, Lpp,
Lrat, Lratd2, Lrch2, Lrit2, Lrp12, Lrp2bp, Lrp8, Lrrc17, Lrrc19, Lrrc2, Lrrc58, Lrrn1, Lrrn4cl, Lrrtm2, Lrrtm3, Lrrtm4, Lsamp, Ltbp1, Luzp2, Lyz1, Maf, Mafg, Mageb16, Mak16, Man1a2,
Manba, Map1b, Map3k21, Map3k8, Map3k9, Map4, Map4k5, Map9, Mapk9, Marchf5, Marcksl1, Matr3, Mavs, Mbip, Mbl2, Mbnl1, Mbnl2, Mbnl3, Mboat1, Mcc, Mcfd2, Mcm2, Mcm6, Mcm9, Mcmdc2,
Mctp1, Mcts1, Mdfic, Mdga2, Mecom, Med21, Med26, Mettl16, Mex3a, Mex3c, Mfhas1, Mia3, Mib1, Mical3, Mief1, Mier1, Mims1, Mipol1, Mlana, Mlh1, Mlh3, Mlkl, Mlxipl, Mmd, Mmgt1,
Mmp13, Mmp16, Mnmip1, Mob1a, Mobp, Morf4l2, Mpped2, Mro, Mrpl17, Mrpl22, Mrps18c, Mrps7, Mrs2, Mrtfa, Ms4a2, Msantd3, Msl2, Mss51, MT2A, Mtcl3, Mtdh, Mtmr1, Mtmr10, Mtmr12, Mtmr7,
Mtmr9, Mtpn, Mtx3, Mvb12b, Mxra8, Myct1, Myh10, Myo5c, Myo6, Myo7a, Myot, Myoz2, Myrf, N4bp1, N4bp2, Naif1, Nampt, Nanos1, Nat8l, Nav1, Nbr1, Ncbp1, Nckap1, Ncmap, Ncoa2,
Ndrg2, Ndufaf7, Necab1, Nedd1, Nedd4l, Negr1, Nek4, Nek7, Neto1, Neurl1b, Neurod4, Nf1, Nfatc1, Nfia, Nfib, Nfkb2, Nfkbib, Niban1, Nid1, Nipa1, Nktr, Nkx2-9, Nkx3-1, Nlk, Nlrc5,
Nme8, Nmnat3, Nol8, Nolc1, Notch1, NOTCH2NL, Nox4, Noxred1, Npat, Cnp, Npr1, Npr3, Npy2r, Nqo1, Nr2c1, Nr5a2, Nrcam, Nrip1, Nrk, Nsd1, Nsd2, Nsun4, Nt5c2, Nt5e, Nudcd2,
Nudt11, Nudt17, Nudt19, Nufip2, Nup58, Nus1, Nxph3, Nxt2, Ola1, Olfm3, Omg, Onecut2, Opa1, Opalin, Opn5, Or51e2, Or6a2, Ormdl1, Osbpl8, Osgepl1, Ost4, Otud1, Otud6b, Otud7b, Oxct1,
Oxld1, Oxnad1, Pabir1, Pabpc4l, Pacrg, Pacrgl, Pafah1b2, Pafah2, Pah, Paip1, Paip2, Pamr1, Paqr4, Paqr5, Pard3b, Parp11, Parp8, Pate2, Pax1, Pcbd2, Pcdh11x, PCDH11Y, Pcdh12, Pcdh7, Pcdh8,
Pcdha1, Pcdha10, Pcdha11, Pcdha12, Pcdha2, Pcdha3, Pcdha4, Pcdha5, Pcdha6, Pcdha7, Pcdha8, Pcdha9, Pcdhac1, Pcdhac2, Pcgf6, Pcsk7, Pdcd7, Pde10a, Pde1a, Pde1c, Pde4b, Pde5a, Pde8b, Pdgfrl, Pdlim5,
Pdp2, Pdpk1, Pdzk1, Per3, Pex19, Pfkfb2, Pfn4, Pgam5, Phactr2, Phactr4, Phc1, Phc3, Phf14, Phf2, Phf21a, Phip, Phkg2, Phldb2, Pi15, Pias2, Pik3r1, Pip4k2a, Pja2, Pkhd1, Pkia,
Pkib, Pknox2, Plac8, Plag1, Plat, Plcb3, Plcb4, Plcd4, Plcg2, Plekha4, Plpp6, Plscr4, Ccn3, Plxna2, Plxna4, Plxnb3, Plxnc1, Pnma8b, Pnn, Pnoc, Pnrc1, Pnrc2, Pof1b, Pogk, Poldip2,
Polr2g, Polr3a, Polr3b, Popdc1, Porcn, Pot1a, Pou4f2, Ppargc1a, Ppargc1b, Ppie, Ppip5k2, Ppm1a, Ppm1h, Ppm1k, Ppme1, Ppp1r14c, Ppp1r15b, Ppp1r3d, Ppp1r42, Ppp1r9a, Ppp2r2a, Ppp2r5e, Ppp3cc, Ppp3r2, Ppp6c,
Ppp6r3, Ppt1, Pptc7, Prdm1, Prdm10, Prdm16, Prdm2, Prdm6, Prelp, Prex1, Prg4, Prima1, Prkaa1, Prkab2, Prkacb, Prkca, Prkg2, Prlr, Prpf40a, Prps2, Prr27, Prrc1, Prss23, Cap1, Prune2,
Prxl2a, Prxl2c, Psd3, Psen1, Psip1, Psme4, Pstpip2, Ptafr, Ptbp2, Pten, Ptgfrn, Ptgir, Ptgr2, Ptpn14, Ptpn2, Ptpn9, Ptprd, Ptpre, Ptprf, Ptprt, Pus7l, Pwwp2a, Pwwp3b, Pmp22, Pxylp1,
Pyroxd1, Rab11fip2, Rab26, Rab2b, Rab34, Rab39b, Rab3b, Rab3d, Rab40b, Rab5b, Rab6b, Rab9b, Rabif, Rac1, Rad21, Rala, Ralgapa1, Ralyl, Ranbp10, Ranbp2, Rangap1, Raph1, Rasa1, Rasal2, Rasgrp1,
Rassf8, Rbbp9, Rbm12b1, Rbm18, Rbm27, Rbm28, Rbm41, Rbm46, Rbm47, Rbms3, Rcbtb2, Recql, Ret, Rffl, Rfxap, Rgmb, Rgs12, Rgs18, Rhot2, Rhpn2, Rimbp2, Rimkla, Riok2, Rlim, Rnf111,
Rnf125, Rnf128, Rnf138, Rnf152, Rnf169, Rnf182, Rnf222, Rnmt, Rnpc3, Rnps1, Robo2, Rora, Rorc, Rpe, Rpgrip1l, Rpp30, Rpp38, Rprd1a, Rprd1b, Rps6ka3, Rrbp1, Rrp15, Rtkn2, Rtl4, Rtl5,
Rufy2, Runx3, Rwdd4a, Ryr2, Samd12, Samd5, Samtor, Sash3, Sass6, Satb2, Satl1, Saxo6, Sbf2, Sbno1, Sc5d, Scaf11, Scamp1, Scml2, Scn1a, Scn2b, Scn3b, Scn8a, Scn9a, Sdc1, Sdk1,
Sdk2, Sec14l2, Sec22a, Sec24a, Sec24c, Sec63, Secisbp2l, Sema3a, Sema3c, Sema3d, Sema3e, Sema4f, Sema5a, Sema6d, Septin11, Septin3, Septin6, Serinc1, Serinc3, Serpinb5, Serpinb9, Sestd1, Setd7, Aig1, Sfmbt1,
Sfmbt2, Sfrp1, Sgk1, Sgms1, Sgo1, Sgsm2, Sgtb, Sh2b3, Sh2d1a, Sh2d1b1, Sh3d19, Sh3glb1, Sh3pxd2a, Sh3tc1, Sh3tc2, Shc4, Shmt1, Shoc2, Shroom3, Siah3, Sin3a, Sirpa, Six1, Six4, Six6,
Skap2, Skp1, Slain1, Slamf6, Slamf8, Slc10a4, Slc13a1, Slc16a4, Slc16a6, Slc17a1, Slc17a6, Slc1a2, Slc1a3, Slc20a1, Slc23a1, Slc24a2, Slc24a3, Slc25a19, Slc25a21, Slc25a30, Slc25a36, Slc25a4, Slc25a42, Slc25a53, Slc26a2,
Slc2a3, Slc2a5, Slc30a8, Slc37a2, Slc38a2, Slc38a7, Slc39a10, Slc49a4, Slc4a4, Slc5a12, Slc5a3, Slc6a14, Slc6a2, Slc71a2, Slc7a11, Slc7a2, Slc9a2, Slc9a6, Slc9a9, SLC9C2, Slitrk2, Slitrk3, Slitrk4, Smad2, Smad4,
Smad5, Smarcad1, Smchd1, Smco4, SMIM21, Smpx, Smurf1, Snapc3, Snf8, Snrnp48, Sntb1, Sntn, Snx13, Snx24, Snx9, Sobp, Socs5, Sorbs3, Sorcs1, Sorcs3, Sorl1, Sox2, Sp100, Sp3, Sparc,
Spast, Spata6, Spats2l, Spcs2, Spcs3, Spink2, Spink6, Spint2, Spns2, Spock2, Spon1, Spry3, Spryd4, Spryd7, Sptbn4, Sptlc3, Sptssb, Spz1, Srek1ip1, Srgap2, Srgap3, Srsf1, Srsf12, Ssh1, Ssh2,
Sspn, Ssr1, Ssr3, St3gal1, St8sia2, St8sia3, Stac, Stag2, STAG3L4, Stam2, Stard13, Stat2, Stc1, Stk17b, Stk33, Stk38l, Stn1, Stoml3, Ston1, Strap, Strc, Strip2, Strn, Stt3a, Stx6,
Stxbp4, Stxbp5l, Styx, Sub1, Suco, Suds3, Sult1b1, Supt16, Susd2, Svopl, Swap70, Syn2, Sync, Syncrip, Synj2bp, Syt1, Syt14, Syt4, Syt6, Sytl2, Tab1, Tab3, Taf7l, Tango6, Tasor,
Tasp1, Tax1bp3, Tbc1d13, Tbc1d24, Tbc1d2b, Tbc1d5, Tbc1d9, Tbc1d9b, Tbl1xr1, Tc2n, Me1, Tcf7l2, Tead1, Tenm1, Tet3, Tex15, Tex2, Tfap2b, Tfb1m, Tfdp2, Tgds, Tgfbr1, Tgfbr3, Tgfbrap1, Tgm5,
Thap2, Thbd, Thbs1, Them4, Thrb, Thsd7a, Thumpd3, Ticrr, Tifa, Tkfc, Tlcd3a, Tll1, Tlr7, Tmcc1, Tmco1, Tmed6, Tmed7, Tmem120a, Tmem123, Tmem128, Tmem131, Tmem132d, Tmem144, Tmem167, Tmem169,
Tmem170, Tmem170b, Tmem174, Tmem176b, Tmem181a, Tmem182, Tmem183a, Tmem184c, Tmem201, Tmem245, Tmem255a, Tmem263, Tmem33, Tmem42, Tmem63a, Tmem64, Tmf1, Tmprss11e, Tnfrsf8, Tnfsf15, Tnfsf4, Tnk1, Tnpo1, Tnr, Tob2,
Tomm40l, Top1, Topbp1, Tox, Tox4, Tpd52, TPD52L3, Tph2, Tpm1, Tppp, Traf6, Trak1, Trak2, Tram1, Tram1l1, Trappc8, Trat1, Trdmt1, Trdn, Trib1, Trim13, Trim33, Trim5, Trim59, Trim62,
Trim67, Trmt10a, Trpm7, Tsc22d3, Tshz1, Tsnax, Tspan12, Tspan13, Tspan2, Tspyl1, Tspyl5, Ttc14, Ttc17, Ttc19, Ttc9, Ttpal, Tubb2b, Tube1, Tufm, Tulp3, Tut7, TVP23C-CDRT4, Twsg1, Txndc5, Txndc9,
Tyw3, Ube2d2a, Ube2e1, Ube2g1, Ube2h, Ube2r2, Ube4a, Ubn2, Ubqln4, Ubtf, Ubxn10, Ubxn2b, Uhmk1, Ulk2, Unc13c, Unc13d, Unc5c, Unc5d, Upf2, Uri1, Usp1, Usp14, Usp18, Usp54, Usp8,
Usp9x, Usp9y, Ust, Vamp3, Vangl1, Vangl2, Vav3, Vax1, Vcf1, Vezf1, Vgll3, Vps26a, Vps35, Vps53, Vrk2, Vsnl1, Vstm4, Wasl, Wdr20, Wdr26, Wnk1, Wnt5a, Wwc1, Xiap, Xk,
Xpnpep2, Xpnpep3, Xrcc4, Xrcc5, Xylb, Yaf2, Ybx1, Yeats4, Yipf6, Ylpm1, Ypel2, Ywhaq, Zbtb10, Zbtb43, Zbtb8a, Zc3h12b, Zc3h12c, Zc3h13, Zc3h4, Zc3hav1, Zcchc14, Zdhhc16, Zdhhc2, Zdhhc20, Zdhhc21,
Zdhhc3, Zfand3, Zfp106, Zfp202, Zfp260, Zfp28, Zfp280c, Zfp3, Zfp318, Zfp36l1, Zfp410, Zfp451, Zfp462, Zfp536, Zfp618, Zfp62, Zfp641, Zfp697, Zfp704, Zfp740, Zfr, Zfx, Zic5, Zkscan1, Zmat4,
Zmiz1, Zmpste24, Zmym2, Zmym5, ZNF449, ZNF644, ZNF646, ZNF648, ZNF674, ZNF780B, Zng1, Znrf3, Zranb1, Zswim4

Gene list: mmu-miR-382
